Relations of Homo sapiens PPP1R14B in curated interaction databases, through Pathway Commons

PPP1R14B interacts with AARSD1 (BioGRID) [PMID 26344197]; ATP5PO (BioGRID) [PMID 36484700]; ATP6V1D (BioGRID) [PMID 35831314]; CAND1 (IntAct/BioGRID) [PMID 21145461]; DPM1 (BioGRID) [PMID 36484700]; HSD17B6 (IntAct/BioGRID) [PMID 28514442]; IGBP1 (BioGRID) [PMID 22939629]; KRT6A (BioGRID) [PMID 36484700]; LIMK2 (IntAct/BioGRID) [PMID 32707033, 33961781]; NUBP2 (BioGRID) [PMID 22939629]; OTUB1 (BioGRID) [PMID 36484700]; PNMA2 (BioGRID) [PMID 36484700]; PPP1CA (BioGRID) [PMID 36484700]; PPP1CC (IntAct/BioGRID) [PMID 17022978, 36484700]; PTGES3L-AARSD1 (BioGRID) [PMID 26344197]; RAP1B (BioGRID) [PMID 36484700]; ROCK2 (IntAct) [PMID 17022978]; RPN2 (BioGRID) [PMID 36168628]; RPS27A (BioGRID) [PMID 36484700]; SEPTIN10 (BioGRID) [PMID 26344197]; TBCB (BioGRID) [PMID 26344197]; TPGS1 (BioGRID) [PMID 36484700]; TRIM67 (BioGRID) [PMID 36215168]; UMPS (BioGRID) [PMID 36484700]; USP10 (BioGRID) [PMID 36484700].
PPP1R14B interacts with USP5 (BioGRID) [PMID 36484700]; USP7 (BioGRID) [PMID 36484700]; USP9X (BioGRID) [PMID 36484700]; ZRANB1 (BioGRID) [PMID 35944360].